Gene list: Hyperparathyroidism
Species: Homo sapiens
Database: Enrichr library GeDiPNet 2023
Set type: genes associated with a disease
Resource: http://gedipnet.bicnirrh.res.in/

Genes (28):
- ACP5 (acid phosphatase 5, tartrate resistant)
- ACTG2 (actin gamma 2, smooth muscle)
- ALPL (alkaline phosphatase, biomineralization associated)
- AP2S1 (adaptor related protein complex 2 subunit sigma 1)
- CASR (calcium sensing receptor)
- CCND1 (cyclin D1)
- CDC73 (cell division cycle 73)
- CDKN1A (cyclin dependent kinase inhibitor 1A)
- CDKN1B (cyclin dependent kinase inhibitor 1B)
- CDKN2B (cyclin dependent kinase inhibitor 2B)
- CDKN2C (cyclin dependent kinase inhibitor 2C)
- CRP (C-reactive protein)
- CYP27B1 (cytochrome P450 family 27 subfamily B member 1)
- CYP2R1 (cytochrome P450 family 2 subfamily R member 1)
- FOXI1 (forkhead box I1)
- GCM2 (GCM transcription factor 2)
- GNA11 (G protein subunit alpha 11)
- GNAS (GNAS complex locus)
- IL6 (interleukin 6)
- KCNJ10 (potassium inwardly rectifying channel subfamily J member 10)
- MEN1 (menin 1)
- OCRL (OCRL inositol polyphosphate-5-phosphatase)
- PTH (parathyroid hormone)
- PTH1R (parathyroid hormone 1 receptor)
- RET (ret proto-oncogene)
- SLC26A4 (solute carrier family 26 member 4)
- TRPV6 (transient receptor potential cation channel subfamily V member 6)
- VDR (vitamin D receptor)
